Relations of Homo sapiens SMG1P6 in curated interaction databases, through Pathway Commons

SMG1P6 interacts with VIRMA (BioGRID) [PMID 29507755].